Organism: Homo sapiens
Source: Probes & Drugs

Targets (6):
- CHRM1 (cholinergic receptor muscarinic 1): biochemical pActivity 8.18; cellular pActivity 9.3
- CHRM2 (cholinergic receptor muscarinic 2): biochemical pActivity 6.7; cellular pActivity 7.84
- CHRM3 (cholinergic receptor muscarinic 3): biochemical pActivity 8.51
- HRH1 (histamine receptor H1): biochemical pActivity 4.82
- KCNH2 (potassium voltage-gated channel subfamily H member 2): biochemical pActivity 5.62
- OPRK1 (opioid receptor kappa 1): biochemical pActivity 4.58

Compound: FLUTROPIUM
